# regulation of striated muscle tissue development

Organism: Homo sapiens
Source: miEAA, miRPathDB GO Biological process mature

microRNAs (67):
hsa-miR-1-3p, hsa-miR-101-3p, hsa-miR-103a-3p, hsa-miR-124-3p, hsa-miR-125a-5p, hsa-miR-128-3p, hsa-miR-130a-3p, hsa-miR-130b-3p, hsa-miR-140-5p, hsa-miR-141-3p, hsa-miR-144-3p, hsa-miR-145-5p, hsa-miR-15a-5p, hsa-miR-15b-5p, hsa-miR-181a-5p, hsa-miR-182-5p, hsa-miR-183-5p, hsa-miR-18a-5p, hsa-miR-195-5p, hsa-miR-196b-5p, hsa-miR-199a-3p, hsa-miR-199a-5p, hsa-miR-19a-3p, hsa-miR-19b-3p, hsa-miR-200a-3p,
hsa-miR-200b-3p, hsa-miR-200c-3p, hsa-miR-203a-3p, hsa-miR-204-5p, hsa-miR-205-5p, hsa-miR-206, hsa-miR-21-5p, hsa-miR-214-3p, hsa-miR-22-3p, hsa-miR-26a-5p, hsa-miR-27a-3p, hsa-miR-27b-3p, hsa-miR-296-5p, hsa-miR-29a-3p, hsa-miR-29b-3p, hsa-miR-301a-5p, hsa-miR-301b-3p, hsa-miR-331-3p, hsa-miR-339-3p, hsa-miR-33a-5p, hsa-miR-33b-5p, hsa-miR-34a-3p, hsa-miR-34a-5p, hsa-miR-34c-5p, hsa-miR-376c-3p,
hsa-miR-424-5p, hsa-miR-429, hsa-miR-448, hsa-miR-449a, hsa-miR-451a, hsa-miR-497-5p, hsa-miR-503-5p, hsa-miR-519c-3p, hsa-miR-574-3p, hsa-miR-582-5p, hsa-miR-590-5p, hsa-miR-607, hsa-miR-630, hsa-miR-744-5p, hsa-miR-9-3p, hsa-miR-9-5p, hsa-miR-96-5p
